LMX1A (LIM homeobox transcription factor 1 alpha)
Homo sapiens, ChEA3 tissue library, hematopoietic

Content: genes co-expressed with the factor in samples of this tissue

Co-expressed genes (300):
PAICSP7, RP11-496I2.4, CTD-2302A16.2, OR9G1, RP11-61G24.1, AC092421.1, BSNDP3, CTD-2542C24.9, RP11-360K13.2, CYP4F9P, OR2AT2P, KRT18P13, RAD1P2, LRRC72, AGPS-DT, RP11-438P9.1, RP11-315D13.1, RP11-539D10.2, RP11-467P22.5, TRIM77BP, RP11-560O20.1, PSAT1P2, SPO11, RP11-111A24.2, MAGEL2,
GRIN2C, DOHH, AC007237.2, AC009474.1, TP53TG3GP, OR7E125P, RPL7L1P12, ITGA10, PTGES3P3, CTD-2045M21.1, SDAD1P2, BRD7P4, RP11-7F18.1, NPM1P45, LSM3P4, RAB1B, IARS2P1, LGSN, DUSP28, ZP4, APTX, RP5-972B16.2, CTC-441N14.4, RGCC, RP11-34P1.1,
ADAM30, RP11-46I1.2, CCDC186, SPATA12, BDP1, GS1-184P14.2, CASQ2, VN1R12P, CARD6, STX19, RP11-326L9.2, APC2, GOLGA2P5, BTG3, SPDYE20P, AC000374.1, INSL4, PGAP3, RPL21P103, DDX11, ZNF90P3, MKRN2OS, TAF1A, MTND1P15, EMC3-AS1,
RPL17P37, SEPHS1P1, CDC27P2, DEFB108B, RP11-656G20.1, RP11-330L19.1, CLLU1, SPATA31B1P, ERAP2, CALM2P4, PSMD9, PRR13, RP11-531F16.3, RP11-244H18.4, DGKK, SSNA1, MSNP1, SLC25A5P2, TMEM219, BCAM, EEF1A1P40, RP11-707M1.7, SGTA, SPMIP5, RP3-403A15.1,
RBFOX1, GMPSP1, LRFN5, PGAM1P9, CT476828.1, CT476828.10, CT476828.12, CT476828.13, CT476828.14, CT476828.16, CT476828.17, CT476828.18, CT476828.19, CT476828.2, CT476828.23, CT476828.24, CT476828.25, CT476828.3, CT476828.4, CT476828.6, CT476828.9, RP11-272G22.1, AC006133.7, RP11-93K22.7, IGHVIII-67-2,
VN1R92P, CYCSP8, USP9YP27, OR2M7, PRAMEF10, TUBB8P5, HDAC2, SPANXN3, OR10J7P, CPXCR1, CST11, FSHB, RP11-56P9.8, PNLIP, SLC20A1P1, RAB28P3, RP11-7G12.2, ASCL3, MTND4P31, DUX4L8, DPP3P1, ADAM3B, CHCHD4, SOX3, RP11-795A2.3,
VN1R34P, CA5A, KRTAP5-5, RP11-118M12.1, SSU72L4, LMAN1L, CA15P2, ZDBF2, MTHFR, CENPVL1, RP11-141O19.1, MAML3, AQP12A, RP13-26D14.2, CH507-9B2.9, OR11K2P, NKAPL, RP11-305A4.5, OR4D10, DOCK4, GS1-115G20.2, KRTAP5-7, FAM166AP9, ADAM20P3, TAS2R2,
PARD6G, PTAFR, MAB21L3, BCAR1, MBD3L4, RP11-177A2.5, TRBV25OR9-2, SFR1P2, SLC9B1P3, POU5F1P5, IGHVII-44-3, RP11-294C11.3, EBLN1, ORAI2, RP11-396M11.1, RP11-852E15.1, DUX4L20, DUX4L22, DUX4L23, DUX4L24, AKAP10, ZNF628, C11orf16, SLC22A7, GOLGA8CP,
DUX4L25, HNRNPCP9, OR1F2P, RP11-275N1.3, CH507-236L23.5, ZHX3, EEF1A1P2, OR2L6P, RP11-81M19.3, CLUHP5, BMS1P7, OR7E96P, FLCN, CBX1P3, SLC39A13, DPRXP1, RPL13AP5, PCYOX1, SLCO4A1, DBX2, RP11-549B18.3, MTCO1P24, C2CD4D, C3orf85, CTD-2369P2.10,
H2AB3, RP11-64D22.5, LRRC2, MTCYBP31, NKPD1, ZNF209P, YBX1P5, GFI1, CNN1, RBBP9, KIAA1549, CH17-472G23.2, KARS1P1, RP11-745I13.1, AQP12B, DUT, GINS3, LCN1, HMGCS2, RP13-130D24.1, MPRIPP1, RPL9P3, RP11-273P3.1, MBD3L3, GOLGA8EP,
PLK5, VRK3, PPATP2, EEF1A1P26, COL27A1, WDFY2, EP300, RP11-35D5.4, RP11-809H16.3, OR4U1P, HNRNPDLP4, RP11-505K9.3, RPL35AP15, TRIM51DP, NLGN1, SUPT20HL2, DPY19L2, RP11-681L4.1, CBX1, OR10H3, PCBP3, SS18L1, MICAL3, CICP11, AC007742.3,
ELOCP26, FXYD5, CPSF4, MTND5P18, HM190170.1, NHLH2, H3P44, AL354828.2, SRP54-AS1, DHRS7C, CRIPTOP1, HIGD1AP10, AC092718.1, RP11-448N3.1, UGT1A2P, RPL7P41, CACNG1, RP11-404F10.6, SRIP1, RP4-593M8.1, RP11-432M8.13, RP11-15H7.2, PGBD4P5, IFNNP, TNFSF15
